Organism: Homo sapiens
Source: Harmonizome dataset CCLE Cell Line Gene Mutation Profiles
Set type: cell line
Association: gene-cell line associations by mutation of gene in cell line
Measurement: gene mutation by hybrid capture sequencing

Genes (105):
- RIPK3 (receptor interacting serine/threonine kinase 3)
- PTPN22 (protein tyrosine phosphatase non-receptor type 22)
- HIF1A (hypoxia inducible factor 1 subunit alpha)
- PMS1 (PMS1 homolog 1, mismatch repair system component)
- AKAP6 (A-kinase anchoring protein 6)
- NEK3 (NIMA related kinase 3)
- DGKB (diacylglycerol kinase beta)
- FLNB (filamin B)
- MMP8 (matrix metallopeptidase 8)
- PRKAA1 (protein kinase AMP-activated catalytic subunit alpha 1)
- KALRN (kalirin RhoGEF kinase)
- GRK6 (G protein-coupled receptor kinase 6)
- CHD8 (chromodomain helicase DNA binding protein 8)
- FN1 (fibronectin 1)
- NLRP3 (NLR family pyrin domain containing 3)
- FMN2 (formin 2)
- ADGRG4 (adhesion G protein-coupled receptor G4)
- PRKDC (protein kinase, DNA-activated, catalytic subunit)
- DDR2 (discoidin domain receptor tyrosine kinase 2)
- ATR (ATR checkpoint kinase)
- NEK1 (NIMA related kinase 1)
- CARD10 (caspase recruitment domain family member 10)
- TSC1 (TSC complex subunit 1)
- PLCG1 (phospholipase C gamma 1)
- ITPR1 (inositol 1,4,5-trisphosphate receptor type 1)
- PER1 (period circadian regulator 1)
- ROS1 (ROS proto-oncogene 1, receptor tyrosine kinase)
- VEGFC (vascular endothelial growth factor C)
- CHEK1 (checkpoint kinase 1)
- IL17RD (interleukin 17 receptor D)
- TTBK1 (tau tubulin kinase 1)
- MYD88 (MYD88 innate immune signal transduction adaptor)
- NR3C1 (nuclear receptor subfamily 3 group C member 1)
- CEP43 (centrosomal protein 43)
- BCR (BCR activator of RhoGEF and GTPase)
- PLCG2 (phospholipase C gamma 2)
- LAMA1 (laminin subunit alpha 1)
- MAP3K1 (mitogen-activated protein kinase kinase kinase 1)
- TENM1 (teneurin transmembrane protein 1)
- TIAM1 (TIAM Rac1 associated GEF 1)
- HIPK2 (homeodomain interacting protein kinase 2)
- DNAH8 (dynein axonemal heavy chain 8)
- ADAMTS18 (ADAM metallopeptidase with thrombospondin type 1 motif 18)
- PLPP5 (phospholipid phosphatase 5)
- CLTCL1 (clathrin heavy chain like 1)
- GUCY2C (guanylate cyclase 2C)
- GAB1 (GRB2 associated binding protein 1)
- DACH1 (dachshund family transcription factor 1)
- ABI1 (abl interactor 1)
- ITPR2 (inositol 1,4,5-trisphosphate receptor type 2)
- RPS6KL1 (ribosomal protein S6 kinase like 1)
- NR1H2 (nuclear receptor subfamily 1 group H member 2)
- SLC22A15 (solute carrier family 22 member 15)
- MYLK (myosin light chain kinase)
- KRAS (KRas proto-oncogene, GTPase)
- ADAM28 (ADAM metallopeptidase domain 28)
- RABEP1 (rabaptin, RAB GTPase binding effector protein 1)
- EDN1 (endothelin 1)
- TMEM123 (transmembrane protein 123)
- PAX5 (paired box 5)
- RPS6KB1 (ribosomal protein S6 kinase B1)
- GLI3 (GLI family zinc finger 3)
- ITGB4 (integrin subunit beta 4)
- ELN (elastin)
- GRIA3 (glutamate ionotropic receptor AMPA type subunit 3)
- NPRL2 (NPR2 like, GATOR1 complex subunit)
- CACNB2 (calcium voltage-gated channel auxiliary subunit beta 2)
- CDC25A (cell division cycle 25A)
- HOXD10 (homeobox D10)
- PIK3C2A (phosphatidylinositol-4-phosphate 3-kinase catalytic subunit type 2 alpha)
- TRPM8 (transient receptor potential cation channel subfamily M member 8)
- AAK1 (AP2 associated kinase 1)
- PTCH1 (patched 1)
- ARHGAP29 (Rho GTPase activating protein 29)
- MAP3K20 (mitogen-activated protein kinase kinase kinase 20)
- MECOM (MDS1 and EVI1 complex locus)
- NCAM1 (neural cell adhesion molecule 1)
- ETV1 (ETS variant transcription factor 1)
- PIK3C2G (phosphatidylinositol-4-phosphate 3-kinase catalytic subunit type 2 gamma)
- SNX19 (sorting nexin 19)
- ALPK1 (alpha kinase 1)
- PGR (progesterone receptor)
- TTBK2 (tau tubulin kinase 2)
- STAT5A (signal transducer and activator of transcription 5A)
- LATS2 (large tumor suppressor kinase 2)
- BAP1 (BRCA1 associated deubiquitinase 1)
- TOP2B (DNA topoisomerase II beta)
- NOS2 (nitric oxide synthase 2)
- TCF12 (transcription factor 12)
- HNF1A (HNF1 homeobox A)
- PAX3 (paired box 3)
- ADAM10 (ADAM metallopeptidase domain 10)
- TTN (titin)
- ADGRB1 (adhesion G protein-coupled receptor B1)
- FLI1 (Fli-1 proto-oncogene, ETS transcription factor)
- ABCC3 (ATP binding cassette subfamily C member 3)
- NCOA3 (nuclear receptor coactivator 3)
- MAP3K5 (mitogen-activated protein kinase kinase kinase 5)
- LIFR (LIF receptor subunit alpha)
- ROBO1 (roundabout guidance receptor 1)
- YES1 (YES proto-oncogene 1, Src family tyrosine kinase)
- EPHA6 (EPH receptor A6)
- NPR1 (natriuretic peptide receptor 1)
- FOXP1 (forkhead box P1)
- KLK7 (kallikrein related peptidase 7)

Set: KHM1B
cell line derived from haematopoietic_and_lymphoid_tissue (Cancer Cell Line Encyclopedia)
